Gene set: Coxsackievirus A5 full_polyprotein 1..2191
Species: Homo sapiens
Database: Enrichr library Virus-Host PPI P-HIPSTer 2020
Set type: human proteins that interact, or are predicted to interact, with a virus or viral protein
Resource: http://phipster.org/

Genes (83):
- ABL1 (ABL proto-oncogene 1, non-receptor tyrosine kinase)
- APP (amyloid beta precursor protein)
- ARHGEF4 (Rho guanine nucleotide exchange factor 4)
- ARRB2 (arrestin beta 2)
- ATM (ATM serine/threonine kinase)
- ATP1B1 (ATPase Na+/K+ transporting subunit beta 1)
- BAG3 (BAG cochaperone 3)
- BRCA1 (BRCA1 DNA repair associated)
- CD46 (CD46 molecule)
- CD55 (CD55 molecule (Cromer blood group))
- CD8A (CD8 subunit alpha)
- CDK2 (cyclin dependent kinase 2)
- CFHR4 (complement factor H related 4)
- CRK (CRK proto-oncogene, adaptor protein)
- CSMD2 (CUB and Sushi multiple domains 2)
- CSMD3 (CUB and Sushi multiple domains 3)
- CSNK2A1 (casein kinase 2 alpha 1)
- CUL1 (cullin 1)
- DAXX (death domain associated protein)
- DIAPH1 (diaphanous related formin 1)
- EGFR (epidermal growth factor receptor)
- ELAVL1 (ELAV like RNA binding protein 1)
- EP300 (EP300 lysine acetyltransferase)
- ESR1 (estrogen receptor 1)
- EVL (Enah/Vasp-like)
- EZR (ezrin)
- FASLG (Fas ligand)
- FBLN7 (fibulin 7)
- FLNA (filamin A)
- FMNL1 (formin like 1)
- FN1 (fibronectin 1)
- FYN (FYN proto-oncogene, Src family tyrosine kinase)
- GRB2 (growth factor receptor bound protein 2)
- GSK3B (glycogen synthase kinase 3 beta)
- HSPA5 (heat shock protein family A (Hsp70) member 5)
- ICAM1 (intercellular adhesion molecule 1)
- ICAM4 (intercellular adhesion molecule 4 (Landsteiner-Wiener blood group))
- ITGA4 (integrin subunit alpha 4)
- JAK2 (Janus kinase 2)
- KIR3DS1 (killer cell immunoglobulin like receptor, three Ig domains and short cytoplasmic tail 1)
- LILRB1 (leukocyte immunoglobulin like receptor B1)
- LILRB2 (leukocyte immunoglobulin like receptor B2)
- LYN (LYN proto-oncogene, Src family tyrosine kinase)
- MASP2 (MBL associated serine protease 2)
- NCK1 (NCK adaptor protein 1)
- NMT1 (N-myristoyltransferase 1)
- NPM1 (nucleophosmin 1)
- PCNA (proliferating cell nuclear antigen)
- PEX3 (peroxisomal biogenesis factor 3)
- PFAS (phosphoribosylformylglycinamidine synthase)
- PLCG1 (phospholipase C gamma 1)
- RAD23B (RAD23 nucleotide excision repair protein B)
- RB1 (RB transcriptional corepressor 1)
- RBL1 (RB transcriptional corepressor like 1)
- RBL2 (RB transcriptional corepressor like 2)
- SFN (stratifin)
- SMARCA2 (SWI/SNF related BAF chromatin remodeling complex subunit ATPase 2)
- SMARCA4 (SWI/SNF related BAF chromatin remodeling complex subunit ATPase 4)
- SQSTM1 (sequestosome 1)
- SRC (SRC proto-oncogene, non-receptor tyrosine kinase)
- SRPK2 (SRSF protein kinase 2)
- SRPX (sushi repeat containing protein X-linked)
- STAT1 (signal transducer and activator of transcription 1)
- STAT3 (signal transducer and activator of transcription 3)
- SUMO2 (small ubiquitin like modifier 2)
- TARS1 (threonyl-tRNA synthetase 1)
- TERF1 (telomeric repeat binding factor 1)
- TERF2 (telomeric repeat binding factor 2)
- TP53 (tumor protein p53)
- TRIB3 (tribbles pseudokinase 3)
- TRIM28 (tripartite motif containing 28)
- UBC (ubiquitin C)
- UBD (ubiquitin like modifier D)
- VARS1 (valyl-tRNA synthetase 1)
- VCAM1 (vascular cell adhesion molecule 1)
- VCP (valosin containing protein)
- VSTM2B (V-set and transmembrane domain containing 2B)
- YWHAB (tyrosine 3-monooxygenase/tryptophan 5-monooxygenase activation protein beta)
- YWHAE (tyrosine 3-monooxygenase/tryptophan 5-monooxygenase activation protein epsilon)
- YWHAG (tyrosine 3-monooxygenase/tryptophan 5-monooxygenase activation protein gamma)
- YWHAH (tyrosine 3-monooxygenase/tryptophan 5-monooxygenase activation protein eta)
- YWHAQ (tyrosine 3-monooxygenase/tryptophan 5-monooxygenase activation protein theta)
- YWHAZ (tyrosine 3-monooxygenase/tryptophan 5-monooxygenase activation protein zeta)
